Highly expressed in Lymphocyte
Homo sapiens, miEAA, Cellular miRNAome Highly expressed mature

microRNAs (4):
hsa-miR-142-5p, hsa-miR-148a-3p, hsa-miR-21-5p, hsa-miR-92a-3p
